Set: SMAC (DIABLO) binds to IAPs
Species: Homo sapiens
Database: Harmonizome dataset Reactome Pathways 2024
Link: https://reactome.org/PathwayBrowser/#/R-HSA-111463
Set type: pathway
Association: protein-pathway associations from curated pathways
Measurement: association by literature curation

Genes (7):
APAF1, CASP3, CASP7, CASP9, CYCS, DIABLO, XIAP
